Organism: Caenorhabditis elegans
Source: GTRD 18.06 (part 3 of 3)
Method: at least one ChIP-seq meta-cluster of the factor in the promoter, -1000 to +100 bp from the transcription start site

Bound genes, continued:
pdtf-1, pdxk-1, peb-1, pek-1, penr-1, pept-1, perm-3, pes-4, pes-5, pes-9, pfas-1, pfd-1, pfd-3, pfkb-1.1, pfkb-1.2, pfn-2, pfs-2, pfut-1, pgk-1, pgm-1, pgm-2, pgm-3, pgp-1, pgp-12, pgp-13,
pgp-14, pgp-2, pgp-3, pgp-6, pgp-9, pgph-3, pha-4, phaf-1, phb-2, phdh-1, phf-14, phf-34, phip-1, phm-2, pho-1, pho-14, pho-9, picd-1, pid-3, pifk-1B, pig-1, pigb-1, pigl-1, pigm-1, piki-1,
pin-2, pinn-1, pir-2, pisy-1, pitp-1, pitr-1, pix-1, pkc-1, pkc-2, pkc-3, pkg-2, pkhm-2, pkn-1, plc-2, pld-1, plin-1, plp-2, plpp-1.2, plpp-1.3, plrg-1, pmk-2, pmk-3, pmp-1, pmp-2, pmp-4,
pmp-5, pmpl-1, pms-2, pmt-1, pmt-2, pnk-1, pod-2, pola-1, pole-1, polh-1, popl-1, ppcd-1, ppfr-1, ppfr-2, pph-4.1, ppk-3, ppm-1.A, ppm-1.G, ppm-2, pptr-1, pptr-2, pqbp-1.2, pqe-1, pqn-16, pqn-18,
pqn-20, pqn-21, pqn-27, pqn-37, pqn-39, pqn-42, pqn-51, pqn-52, pqn-54, pqn-59, pqn-65, pqn-70, pqn-72, pqn-87, pqn-92, praf-3, prcc-1, prel-3, pri-2, prk-1, prmt-1, prmt-6, prp-18, prp-19, prp-31,
prp-40, prp-8, prps-1, prx-1, prx-10, prx-11, prx-12, prx-13, prx-19, prx-3, prx-5, prx-6, pry-1, psa-3, ptc-1, ptps-1, ptr-13, ptr-15, ptr-21, ptr-24, ptr-6, ptr-8, ptrn-1, pud-3, puf-9,
pxmp-4, pyc-1, pycr-1, pygo-1, pyk-2, pyp-1, pyr-1, R01B10.7, R01E6.19, R01H10.4, R01H5.2, R01H5.t1, R02C2.7, R02C2.8, R02D5.21, R02D5.22, R02D5.23, R02D5.3, R02E12.9, R03A10.13, R03A10.5, R03E1.t1, R03E1.t2, R03E9.7, R03G5.6,
R03G8.4, R03H10.1, R04A9.3, R04A9.t1, R04B5.5, R04D3.13, R04D3.14, R04D3.t2, R04D3.t3, R04D3.t5, R04E5.9, R04F11.2, R04F11.5, R05D7.2, R05D7.9, R05F9.14, R05G6.10, R05G6.5, R05H10.1, R05H11.2, R05H11.4, R05H5.3, R06C1.10, R06C1.4, R06C1.8,
R06F6.8, R07A4.5, R07B1.5, R07C12.1, R07C12.2, R07C12.3, R07E3.1, R07E3.4, R07E3.6, R07E4.1, R07E4.3, R07E4.5, R07E4.7, R07E5.16, R07E5.17, R07E5.7, R07G3.12, R07G3.16, R07H5.14, R08B4.10, R08C7.11, R08C7.12, R08C7.16, R08E3.11, R08E3.12,
R08E3.3, R08E3.6, R08E3.9, R08E5.1, R08F11.1, R08F11.4, R08H2.16, R08H2.8, R09A1.3, R09B5.11, R09E12.9, R09F10.1, R09F10.16, R09H10.3, R09H10.5, R102.4, R102.7, R106.6, R106.8, R107.5, R10A10.1, R10A10.3, R10D12.1, R10D12.19, R10D12.6,
R10D12.7, R10D12.8, R10E11.10, R10E11.5, R10E11.9, R10E4.1, R10E8.1, R10E8.4, R10E8.6, R10E8.7, R10E8.8, R10E9.3, R10H1.1, R10H10.3, R11.t1, R11.t2, R11.t3, R11E3.1, R11E3.17, R11E3.2, R11F4.1, R11H6.2, R12B2.12, R12B2.7, R12C12.13,
R12C12.6, R12C12.7, R12C12.8, R12E2.11, R12E2.13, R12G8.3, R12G8.4, R13.6, R13A5.16, R13A5.7, R13D11.11, R13D7.5, R13G10.5, R13H4.11, R13H4.13, R13H8.4, R144.16, R151.1, R151.11, R151.12, R151.14, R160.11, R173.10, R173.9, R186.3,
R186.8, R186.9, R193.2, R31.2, R31.7, R52.11, R53.5, rab-1, rab-11.1, rab-14, rab-18, rab-3, rab-5, rab-7, rabn-5, rabr-1, rack-1, rad-51, rad-54.L, rad-54.L2, rae-1, ragc-1, ran-1, ran-4, ran-5,
ras-1, ras-2, rbc-1, rbc-2, rbd-1, rbg-1, rbg-2, rbg-3, rbm-25, rbm-26, rbm-3.1, rbm-3.2, rbm-39, rbm-5, rbmx-2, rbpl-1, rbx-1, rcat-1, rcd-1, rde-4, rde-8, ref-1, reps-1, rfc-4, rfgp-2,
rfip-1, rfip-2, rfp-1, rft-1, rft-2, rfth-1, rga-1, rga-8, rgba-1, rgs-5, rgs-7, rheb-1, rhgf-3, rhy-1, rib-1, rib-2, ric-3, rif-1.1, ril-1, rilp-1, rin-1, rips-1, rmd-2, rme-1, rme-4,
rme-8, rmh-2, rml-1, rml-5, rncs-1, rnf-1, rnf-145, rnh-2, rnr-1, rnt-1, rog-1, rol-3, rom-1, rom-4, rpa-2, rpb-11, rpb-3, rpb-4, rpl-10a, rpl-11.2, rpl-12, rpl-13, rpl-14, rpl-15, rpl-17,
rpl-18, rpl-18A, rpl-21, rpl-22, rpl-23, rpl-23A.2, rpl-24, rpl-26, rpl-28, rpl-29, rpl-3, rpl-30, rpl-31, rpl-32, rpl-35, rpl-35A, rpl-36, rpl-36A, rpl-37.1, rpl-37A, rpl-38, rpl-39, rpl-4, rpl-41.2, rpl-5,
rpl-6, rpl-7, rpl-7A, rpl-9, rplp-2.1, rpn-11, rpn-3, rpn-6.1, rpn-9, rpoa-1, rpr-1, rps-10, rps-11, rps-12, rps-13, rps-14, rps-15, rps-15A, rps-17, rps-18, rps-19, rps-20, rps-21, rps-23, rps-24,
rps-25, rps-26, rps-27, rps-27A, rps-28, rps-29, rps-3, rps-3A, rps-4, rps-5, rps-6, rps-7, rps-8, rps-9, rpsa-1, rpt-2, rpt-4, rsd-3, rsks-1, rsl-24D1, rsp-1, rsp-2, rsp-3, rsp-5, rsp-6,
rsp-7, rsp-8, rsr-1, rte-1, rte-3, ruvb-1, ruvb-2, sac-2, saeg-1, saeg-2, sago-1, sam-4, samt-1, san-1, sar-1, sas-7, sav-1, sax-7, sbp-1, scav-1, scav-2, scav-3, scav-4, scav-5, scav-6,
scc-2, scd-1, scl-2, scly-1, sco-1, scpl-3, scpr-1, sdc-2, sdc-3, sdha-1, sdpn-1, sdz-11, sdz-8, sec-10, sec-12, sec-15, sec-16A.1, sec-16A.2, sec-22, sec-24.1, sec-3, sec-61.A, sec-61.B, sec-61.G, seip-1,
sek-3, sek-4, sel-10, sel-15, sel-2, selt-1.1, sem-5, semo-1, serp-1.1, set-16, set-21, set-26, set-4, sft-4, sftb-1, sfxn-1.5, sfxn-5, sgca-1, sgk-1, sgt-1, shc-3, shpk-1, siah-1, sid-1, sid-2,
sid-3, simr-1, sip-1, sir-2.2, ska-1, ska-3, skn-1, skpo-2, skr-1, skr-11, skr-19, skr-3, slc-17.2, slc-17.3, slc-17.5, slc-17.6, slc-25A29, slc-25A37, slc-25A42, slc-25A46, slc-25A51, slc-30A5, slc-30A9, slc-36.3, slc-36.5,
slc-46A, slcr-46.1, sld-2, slfl-3, sli-1, slmp-1, slr-2, slrp-1, sls-2.1, sls-2.13, sls-2.16, sls-2.18, sls-2.2, sls-2.4, sls-2.5, sls-2.6, sls-2.7, sls-2.8, sls-2.9, sly-1, sma-1, sma-10, sma-3, sma-5, sma-6,
smc-5, smc-6, smcl-1, smd-1, smg-1, smg-8, smgl-1, smgl-2, smim-14, smp-1, smp-2, smr-1, sms-1, sms-2, sms-3, smu-1, smu-2, smy-4, sna-3, snb-1, snf-1, snf-11, snf-12, snf-6, snfc-5,
snpc-3.4, snr-2, snr-3, snr-4, snr-6, snrp-3, snrp-40.1, snt-2, snu-13, snx-1, snx-3, snx-6, soc-2, soc-3, sod-1, sod-4, sodh-2, somi-1, sop-2, sop-3, sor-3, spas-1, spat-1, spat-3, spcs-2,
spd-5, spe-17, spe-39, spe-41, spe-46, spe-48, spg-7, spgt-1, sph-1, spig-18, spin-1, spin-4, spk-1, spl-1, spn-4, spo-11, spp-1, spp-14, spp-18, spp-2, spp-3, spp-31, spp-5, spp-6, spp-8,
spr-2, sptf-2, sptf-3, sptl-1, sptl-2, sptl-3, sqd-1, sqrd-1, sqst-2, sqst-3, sqst-5, sqt-1, sqv-1, sqv-3, srbc-4, srd-26, srd-35, srdh-1, sre-23, sre-48, srg-19, srg-20, srh-13, srh-16, srh-166,
srh-17, srh-191, srh-2, srh-35, srh-70, srh-76, srh-83, srh-89, sri-38, sri-5, srj-29, srj-49, srlf-1, srlf-7, srp-7, srpa-68, srpr-1.1, srpr-2.2, srr-10, srr-4, srr-6, srrt-1, srv-1, srv-7, srw-45,
srw-54, srw-7, srw-70, srw-85, srw-86, srx-21, srx-76, srz-56, srz-62, ssb-1, ssup-72, sta-1, sta-2, stam-1, stau-1, stc-1, stdh-1, stdh-2, sti-1, stn-2, sto-4, str-117, str-176, str-39, str-60,
str-7, strl-1, sucl-1, sucl-2, suco-1, suds-3, sulp-2, sulp-7, sulp-8, suox-1, sup-36, sup-37, sup-5, sup-6, sup-7, supr-1, sur-2, sut-6, svct-1, svh-5, swp-1, swsn-1, swsn-3, swsn-4, swsn-6,
swsn-7, swt-6, syd-2, syf-2, sym-2, sym-3, sym-4, sys-1, syx-2, syx-5, szy-20, T01B10.13, T01B10.8, T01B6.8, T01B6.9, T01B7.5, T01C8.9, T01D1.4, T01D1.8, T01D3.6, T01H3.7, T02D1.8, T02E1.9, T03A1.5, T03F6.3,
T03F7.10, T03F7.14, T03F7.5, T03F7.7, T03F7.8, T03G6.t1, T04A8.17, T04A8.8, T04B8.5, T04C12.11, T04C12.16, T04C12.19, T04C12.24, T04C12.27, T04C12.29, T04C12.31, T04C12.8, T04D3.t4, T04F3.1, T04F8.15, T04F8.2, T04F8.7, T04F8.t1, T05A12.7, T05A6.11,
T05A6.13, T05A6.14, T05A6.15, T05A6.16, T05A6.18, T05A6.19, T05A7.1, T05B11.10, T05C1.3, T05C3.6, T05E12.8, T05E7.1, T05F1.11, T05G5.1, T05G5.5, T05H4.16, T05H4.4, T06A4.3, T06C12.12, T06C12.16, T06D8.11, T06D8.12, T06D8.17, T06D8.9, T06E4.16,
T06E8.2, T06E8.6, T06G6.13, T06G6.15, T07A9.12, T07D3.12, T07D3.4, T07D3.5, T07E3.4, T07F10.3, T07F12.8, T07H6.t2, T08B1.1, T08B2.13, T08B2.t1, T08G11.9, T09A12.6, T09A5.17, T09A5.20, T09B4.21, T09B4.4, T09E11.11, T09F3.4, T09F5.13, T10B10.14,
T10B10.t1, T10B10.t2, T10B5.12, T10B5.13, T10B5.3, T10B5.4, T10B5.7, T10B5.8, T10C6.15, T10E10.11, T10E9.2, T10E9.8, T10F2.2, T10G3.3, T10H10.2, T10H10.6, T11F9.24, T11F9.25, T11G6.2, T11G6.3, T11G6.4, T12B5.9, T12D8.5, T12G3.2, T12G3.9,
T13A10.1, T13C5.6, T13F2.2, T13H2.6, T13H2.7, T13H2.8, T13H2.9, T13H5.1, T14B1.1, T14B4.13, T14B4.14, T14B4.15, T14B4.3, T14B4.t1, T14F9.13, T14F9.16, T14F9.19, T14F9.20, T14F9.7, T14F9.t1, T14G11.1, T14G8.3, T14G8.5, T15B7.10, T15B7.15,
T16G1.18, T16G1.4, T16G1.5, T16G1.6, T16G1.7, T16G1.9, T16G12.1, T18D3.1, T18D3.14, T18D3.6, T18D3.9, T18D3.t1, T19A5.11, T19A5.12, T19A6.1, T19B4.8, T19C3.11, T19C3.4, T19C4.1, T19C4.18, T19C4.22, T19C4.5, T19C9.8, T19D12.1, T19D12.2,
T19D2.10, T19D2.11, T19D2.5, T19D7.11, T19D7.6, T19E7.25, T19E7.26, T19E7.29, T19F4.8, T19H12.12, T19H12.2, T19H5.4, T19H5.6, T20B12.12, T20B3.1, T20D4.13, T20F10.2, T20F7.1, T20F7.3, T20G5.15, T21B4.18, T21B4.19, T21B4.20, T21B4.t1, T21B6.6,
T21C12.9, T21C9.6, T21D12.7, T21E3.2, T21G5.10, T21H3.1, T21H8.8, T22B11.8, T22B7.12, T22B7.14, T22B7.16, T22B7.17, T22B7.7, T22B7.9, T22C1.1, T22C1.12, T22C8.3, T22C8.6, T22E5.6, T22F3.10, T22F3.11, T23B12.6, T23E1.5, T23E1.7, T23E7.2,
T23E7.8, T23F11.10, T23F11.8, T23F6.3, T23G11.1, T23G11.11, T23G11.12, T23H2.3, T23H4.t1, T24A11.10, T24A11.11, T24A11.6, T24A6.20, T24B8.12, T24B8.22, T24B8.7, T24C12.3, T24C2.5, T24D3.2, T24D5.4, T24D8.14, T24E12.13, T24F1.8, T24G10.2, T24H10.11,
T25B9.8, T25B9.9, T25C12.8, T25E4.3, T25E4.t1, T25G12.13, T25G12.15, T26A5.10, T26A8.6, T26C12.1, T26E3.4, T26G10.1, T26H2.15, T26H5.10, T26H5.11, T26H5.8, T26H5.9, T27A3.12, T27A3.9, T27A8.8, T27D12.10, T27D12.8, T27F6.8, T27F7.8, T28A11.6,
T28B11.12, T28B11.13, T28B11.8, T28B4.14, T28B4.t1, T28B8.1, T28C6.8, T28D6.10, T28D6.15, T28F2.1, T28F2.t1, T28F4.1, T28F4.4, T28H10.2, taap-1, taf-11.1, taf-12, taf-3, taf-4, taf-5, taf-6.2, tag-124, tag-244, tag-280, tag-281,
tag-294, tag-30, tag-321, tag-322, tag-325, tag-340, tag-342, tag-343, tag-353, tag-52, tag-65, tag-77, tald-1, tank-1, tasp-1, tat-4, tatn-1, tax-6, tba-2, tba-4, tba-7, tbb-1, tbc-1, tbc-11, tbc-14,
tbc-2, tbc-6, tbc-7, tbx-2, tcab-1, tceb-3, tctn-1, tdpt-1, teg-1, tent-5, tep-1, tfg-1, thn-1, thoc-5, thoc-7, thum-1, tiar-1, tiar-2, tif-1A, tig-2, tig-3, tim-1, timm-23, tin-9.1, tir-1,
tkt-1, tlp-1, tmbi-4, tmed-10, tmem-107, tmem-135, toe-2, tofu-1, tom-1, tomm-20, top-2, tos-1, tpa-1, tps-1, tps-2, tra-1, tra-4, trak-1, tram-1, trap-1, trap-2, trap-3, tre-1, trhr-1, trm-1,
trm-2A, trpl-2, trpl-5, trpp-10, trpp-9, trr-1, trx-3, try-5, tsn-1, tsp-1, tsp-2, tsp-21, tsr-2, ttc-36, ttc-37, ttc-4, ttc-7, ttll-15, ttm-1, ttm-5, ttr-18, ttr-2, ttr-23, ttr-3, ttr-33,
ttr-37, ttr-41, ttr-44, ttr-45, ttr-46, ttr-47, ttr-48, ttr-49, tts-1, ttx-7, tub-2, tufm-1, tut-2, twf-2, twk-10, twk-23, twk-25, twk-26, twk-33, twk-34, twk-5, txbp-3, txdc-12.1, txdc-12.2, txdc-9,
txt-18, txt-4, txt-5, txt-9, tyr-3, tyr-4, uba-1, uba-2, ubc-12, ubc-3, ubc-6, ubc-7, ubc-9, ubh-4, ubq-2, ubr-4, ubxn-2, ubxn-3, ubxn-6, ucr-1, ucr-2.1, ucr-2.2, uda-1, uev-1, ufbp-1,
ufd-1, ufd-2, uggt-1, uggt-2, ugt-1, ugt-11, ugt-12, ugt-13, ugt-16, ugt-17, ugt-18, ugt-19, ugt-2, ugt-20, ugt-21, ugt-22, ugt-23, ugt-25, ugt-26, ugt-28, ugt-3, ugt-32, ugt-33, ugt-34, ugt-37,
ugt-38, ugt-39, ugt-4, ugt-41, ugt-44, ugt-45, ugt-46, ugt-47, ugt-48, ugt-49, ugt-5, ugt-50, ugt-51, ugt-52, ugt-53, ugt-54, ugt-58, ugt-6, ugt-61, ugt-62, ugt-63, ugt-64, ugt-66, ugt-67, ugt-7,
ugt-8, ugt-9, uig-1, ulp-2, umps-1, unc-108, unc-11, unc-112, unc-115, unc-14, unc-16, unc-23, unc-33, unc-40, unc-43, unc-51, unc-59, unc-62, unc-70, unc-76, unc-85, unc-94, uncp-18, unk-1, upb-1,
uri-1, usp-14, usp-3, usp-4, utp-20, vab-10, vab-8, vamp-8, vbh-1, VC5.2, vdac-1, vem-1, VF13D12L.3, vha-1, vha-10, vha-12, vha-13, vha-14, vha-15, vha-17, vha-19, vha-3, vha-6, vha-8, vha-9,
vig-1, viro-2, vnut-1, vpat-1, vpr-1, vps-13A, vps-13D, vps-2, vps-24, vps-25, vps-28, vps-32.1, vps-35, vps-36, vps-37, vps-4, vps-45, vps-51, vps-54, vps-60, vps-72, vrp-1, VT21B10L.1, vtip-1, VW02B12L.2,
VW02B12L.t1, W01A11.1, W01A8.2, W01A8.8, W01C8.13, W01C8.5, W01C9.6, W01F3.2, W01G7.4, W01H2.11, W01H2.8, W02A2.9, W02B12.1, W02C12.2, W02C12.4, W02D7.8, W02D9.2, W02F12.4, W02G9.7, W02G9.t2, W02H3.1, W02H3.t1, W02H5.11, W02H5.17, W02H5.2,
W03C9.5, W03C9.9, W03D2.11, W03D8.2, W03D8.8, W03F8.4, W03F9.4, W03G1.10, W03G1.2, W03G1.5, W03G11.t1, W04A8.1, W04A8.2, W04A8.6, W04B5.3, W04B5.5, W04C9.2, W04C9.6, W04D12.2, W04D2.13, W04D2.14, W04D2.4, W04D2.7, W04G3.11, W04G3.13,
W05B2.8, W05B5.1, W05H7.1, W06A7.4, W06A7.6, W06A7.7, W06B11.7, W06B4.1, W06D4.3, W06F12.8, W06G6.2, W06H8.2, W06H8.4, W06H8.5, W07E11.1, W07E11.7, W07E6.5, W07G1.25, W07G1.8, W07G4.11, W07G4.5, W08E12.7, W08E3.4, W08G11.6, W09B6.4,
W09C2.10, W09C5.1, W09C5.15, W09D10.5, W09D6.5, W09D6.t1, W09D6.t2, W09G10.t3, W09G12.7, W09G3.6, W10C8.13, W10C8.16, W10C8.9, W10G11.23, wac-1.1, wapl-1, WBGene00007069, WBGene00010429, WBGene00014038, WBGene00016041, WBGene00016042, WBGene00016275, WBGene00019359, WBGene00021803, WBGene00022116,
WBGene00195249, wbp-4, wdr-23, wdr-5.3, wdr-62, wee-1.3, wht-1, wht-2, wht-3, wht-7, wip-1, wrk-1, wrm-1, wshc-2, wts-1, wve-1, wwp-1, xbp-1, xbx-6, xbx-9, xnd-1, xnp-1, xpa-1, xtr-1, Y102A11A.3,
Y102A11A.9, Y104H12A.t1, Y105C5A.1268, Y105C5A.1272, Y105C5A.1278, Y105C5A.13, Y105C5A.15, Y105C5A.24, Y105C5A.30, Y105C5A.8, Y105C5B.1419, Y105C5B.15, Y105C5B.5, Y105C5B.9, Y105E8A.13, Y105E8A.2, Y105E8A.36, Y105E8A.49, Y105E8B.15, Y106G6A.9, Y106G6D.8, Y106G6E.7, Y106G6H.1, Y106G6H.16, Y110A2AL.18,
Y110A2AL.t1, Y111B2A.12, Y111B2A.32, Y111B2A.33, Y111B2A.34, Y113G7A.13, Y113G7B.14, Y113G7B.26, Y116F11B.6, Y119C1A.1, Y119C1B.13, Y119D3B.12, Y119D3B.21, Y119D3B.23, Y11D7A.3, Y14H12A.2, Y14H12A.3, Y14H12A.4, Y15E3A.13, Y15E3A.15, Y15E3A.8, Y16B4A.2, Y17D7B.10, Y17D7B.7, Y17D7C.3,
Y17G7A.4, Y17G7B.25, Y17G7B.8, Y17G9B.5, Y18D10A.22, Y18D10A.3, Y18D10A.4, Y18H1A.11, Y20C6A.1, Y22D7AL.10, Y22D7AL.6, Y22D7AL.t3, Y22D7AR.6, Y22F5A.9, Y23H5A.9, Y23H5B.10, Y23H5B.13, Y23H5B.7, Y24D9A.10, Y24D9A.6, Y24D9A.9, Y24F12A.1, Y25C1A.13, Y25C1A.8, Y25C1A.t1,
Y25C1A.t2, Y26D4A.21, Y2H9A.4, Y32B12C.5, Y32F6A.4, Y32F6A.7, Y32F6B.1, Y32F6B.7, Y32G9A.13, Y32G9A.2, Y32G9B.1, Y34B4A.13, Y34B4A.15, Y34B4A.2, Y34B4A.7, Y34D9A.8, Y37A1B.334, Y37A1B.t1, Y37B11A.3, Y37D8A.4, Y37E11AL.3, Y37E11AM.2, Y37E11AM.3, Y37E11B.10, Y37E3.20,
Y37E3.29, Y37F4.11, Y37F4.7, Y37H2B.1, Y37H9A.5, Y38A10A.10, Y38A10A.8, Y38C1AA.1, Y38E10A.22, Y38E10A.24, Y38E10A.t1, Y38F2AL.10, Y38F2AL.12, Y38F2AL.8, Y38F2AR.14, Y38F2AR.16, Y38H6C.24, Y39A1A.18, Y39A1A.21, Y39A1A.22, Y39A1A.28, Y39B6A.1, Y39B6A.13, Y39B6A.37, Y39B6A.41,
Y39B6A.43, Y39B6A.5, Y39B6A.70, Y39B6A.74, Y39B6A.t8, Y39B6A.t9, Y39D8B.5, Y39E4B.10, Y39E4B.6, Y39G10AR.11, Y39G10AR.24, Y39G8B.1, Y39G8B.10, Y39G8B.12, Y39G8B.2, Y39G8B.9, Y40B1B.7, Y40C5A.20, Y40C5A.21, Y40C7B.4, Y41C4A.11, Y41C4A.23, Y41C4A.24, Y41C4A.9, Y41D4A.4,
Y41D4A.6, Y41D4B.35, Y41D4B.4, Y41E3.1, Y41E3.459, Y41G9A.10, Y41G9A.5, Y42A5A.1, Y42A5A.11, Y42H9B.7, Y43C5A.2, Y43D4A.5, Y43D4A.t1, Y43D4A.t2, Y43F8B.12, Y43F8B.2, Y43F8B.20, Y43F8B.23, Y43F8C.13, Y43F8C.22, Y43F8C.3, Y43F8C.t6, Y44A6C.4, Y44A6D.3, Y44E3A.1,
Y45G12B.2, Y45G12C.1, Y45G5AM.11, Y46E12BL.2, Y46G5A.36, Y46G5A.40, Y46H3D.9, Y47D3A.1, Y47D3A.20, Y47D3A.32, Y47D3A.33, Y47D3B.23, Y47D3B.24, Y47G6A.14, Y47G6A.5, Y47G7B.2, Y47H10A.3, Y47H9C.1, Y47H9C.14, Y47H9C.8, Y48A6B.3, Y48B6A.18, Y48B6A.23, Y48C3A.20, Y48C3A.25,
Y48G8AL.13, Y48G8AL.17, Y48G8AL.18, Y48G8AL.19, Y49E10.16, Y49E10.18, Y49E10.21, Y49F6B.2, Y49F6B.8, Y4C6B.3, Y4C6B.t1, Y50D4B.2, Y50D4C.10, Y50D4C.9, Y50E8A.20, Y51A2D.13, Y51F10.7, Y51H4A.25, Y51H4A.939, Y51H4A.t3, Y51H7C.3, Y52B11A.16, Y52B11A.19, Y52B11A.20, Y52B11A.3,
Y52B11A.8, Y52B11B.2, Y53C10A.20, Y53C12A.3, Y53C12B.1, Y53C12B.7, Y53C12B.8, Y53F4B.1, Y53F4B.11, Y53F4B.23, Y53F4B.39, Y53F4B.47, Y53F4B.48, Y53F4B.54, Y53F4B.9, Y53G8AL.3, Y53G8AM.8, Y53G8AR.10, Y53G8B.2, Y53G8B.t4, Y53G8B.t5, Y54E10A.10, Y54E10A.11, Y54E10A.26, Y54E10A.29,
Y54E5A.8, Y54E5B.6, Y54F10AM.6, Y54F10AM.8, Y54F10BM.9, Y54G11A.17, Y54G11A.4, Y54G11A.7, Y54G2A.18, Y54G2A.28, Y54G2A.45, Y54G2A.49, Y54G2A.52, Y54G2A.7, Y54G2A.70, Y54G2A.74, Y55B1AR.2, Y55B1BL.1, Y55F3AR.2, Y55F3BR.1, Y55F3BR.11, Y55F3BR.17, Y55F3BR.9, Y56A3A.31, Y56A3A.33,
Y56A3A.37, Y56A3A.38, Y56A3A.6, Y56A3A.7, Y57A10A.14, Y57A10A.38, Y57A10A.41, Y57E12AL.1, Y57E12AL.6, Y57G11A.4, Y57G11C.1135, Y57G11C.1136, Y57G11C.1146, Y57G11C.3, Y57G11C.5, Y57G7A.1, Y58A7A.11, Y58A7A.3, Y58A7A.5, Y59A8B.12, Y59A8B.24, Y59A8B.37, Y59E1B.5, Y59E1B.t2, Y59E9AL.36,
Y59H11AR.4, Y60A3A.21, Y60A3A.24, Y60A3A.25, Y62E10A.13, Y62E10A.20, Y62F5A.12, Y65A5A.26, Y65A5A.t4, Y65B4BR.10, Y66A7A.7, Y66D12A.24, Y66H1A.5, Y67A10A.14, Y67D8A.6, Y67D8A.7, Y67D8A.9, Y67H2A.2, Y69A2AR.28, Y69E1A.15, Y69E1A.8, Y69H2.9, Y6G8.2, Y6G8.5, Y6G8.6,
Y6G8.9, Y71A12B.30, Y71A12B.31, Y71F9AL.10, Y71F9AL.19, Y71F9AL.9, Y71F9AR.9, Y71F9B.1, Y71F9B.13, Y71F9B.6, Y71F9B.9, Y71G10AR.5, Y71G12B.30, Y71G12B.31, Y71G12B.35, Y71G12B.37, Y71H10A.4, Y71H2AM.12, Y71H2AM.20, Y71H2AM.3, Y71H2B.8, Y71H9A.9, Y73B3A.23, Y73B6BL.273, Y73B6BL.29,
Y73B6BL.31, Y73C8B.1, Y73C8B.2, Y73C8B.3, Y73C8B.5, Y73C8B.9, Y73C8C.10, Y73E7A.1, Y73E7A.3, Y73E7A.8, Y73F4A.2, Y73F8A.1160, Y73F8A.1162, Y73F8A.12, Y73F8A.13, Y73F8A.t4, Y74C9A.6, Y75B12B.11, Y75B12B.12, Y75B12B.16, Y75B8A.23, Y75B8A.28, Y75B8A.31, Y75B8A.41, Y76A2B.10,
Y76A2B.8, Y76A2B.9, Y76B12C.6, Y77E11A.7, Y7A5A.1, Y7A5A.6, Y7A5A.t5, Y7A9D.62, Y7A9D.63, Y7A9D.65, Y7A9D.t2, Y80D3A.15, Y81G3A.4, Y82E9BL.12, Y82E9BR.14, Y82E9BR.27, Y82E9BR.3, Y82E9BR.30, Y82E9BR.5, Y87G2A.1, Y87G2A.16, Y87G2A.18, Y87G2A.2, Y94H6A.2, Y94H6A.3,
Y97E10AL.4, Y97E10AR.1, Y97E10AR.6, Y97E10C.1, yap-1, yju-2, ymel-1, zak-1, ZC13.1, ZC196.4, ZC204.14, ZC239.15, ZC239.16, ZC250.9, ZC308.5, ZC308.6, ZC317.2, ZC328.3, ZC328.5, ZC328.6, ZC328.7, ZC373.5, ZC404.17, ZC412.12, ZC412.5,
ZC412.t1, ZC443.4, ZC449.7, ZC455.13, ZC455.14, ZC455.15, ZC455.t1, ZC47.8, ZC477.15, ZC477.3, ZC477.4, ZC504.13, ZC504.9, ZC506.1, ZC513.15, ZC513.7, ZC8.6, zfp-1, zfp-3, zfr-1, zig-9, zip-1, zip-10, zip-11, zip-12,
zip-2, zip-3, zip-4, zip-5, zip-6, zip-9, zipt-2.1, zipt-2.3, zipt-7.2, zipt-9, ZK1037.6, ZK1055.5, ZK112.4, ZK1128.7, ZK1240.2, ZK1240.5, ZK1240.6, ZK1240.9, ZK1248.17, ZK1251.14, ZK1251.15, ZK1251.3, ZK1290.14, ZK1290.20, ZK1290.22,
ZK1290.5, ZK1307.1, ZK1320.2, ZK1320.3, ZK1320.9, ZK154.5, ZK154.6, ZK154.8, ZK154.t3, ZK154.t4, ZK154.t5, ZK180.8, ZK185.3, ZK20.10, ZK20.8, ZK20.9, ZK228.3, ZK228.4, ZK228.t1, ZK250.13, ZK265.10, ZK265.11, ZK285.2, ZK287.7, ZK287.9,
ZK377.13, ZK40.4, ZK40.5, ZK40.7, ZK418.7, ZK470.2, ZK470.4, ZK484.10, ZK484.6, ZK484.9, ZK512.15, ZK524.4, ZK546.18, ZK546.20, ZK563.8, ZK563.t1, ZK596.2, ZK6.8, ZK617.8, ZK622.4, ZK622.8, ZK622.t1, ZK632.10, ZK632.11, ZK632.9,
ZK637.12, ZK643.9, ZK666.11, ZK669.5, ZK669.9, ZK673.1, ZK673.2, ZK678.11, ZK678.t1, ZK688.10, ZK688.5, ZK688.7, ZK697.14, ZK697.16, ZK742.3, ZK742.4, ZK783.8, ZK783.t1, ZK792.10, ZK822.10, ZK822.8, ZK822.9, ZK822.t1, ZK829.13, ZK829.7,
ZK836.19, ZK856.11, ZK856.16, ZK856.5, ZK856.7, ZK858.10, ZK858.6, ZK892.3, ZK896.3, ZK896.5, ZK899.1, ZK899.10, ZK899.9, ZK899.t1, ZK909.3, ZK970.10, ZK970.11, ZK973.24, ZK994.7, ZK994.t2, zmp-3, znf-598, znf-782, ztf-13, ztf-27,
ztf-7, ztf-9, zwl-1, zyg-1, zyg-11

Factor: nhr-28 (Nuclear hormone receptor family member nhr-28)
